# bubble DNA binding

Organism: Rattus norvegicus
Source: Gene Ontology annotations
Aspect: molecular function
Evidence codes: IEA electronic annotation; ISO sequence orthology; ISS sequence or structural similarity

Binding to DNA segment that contains a bubble. A bubble occurs when DNA contains a region of unpaired, single-stranded DNA flanked on both sides by regions of paired, double-stranded DNA.

Genes annotated directly (6):
- Abl1 (ABL proto-oncogene 1, non-receptor tyrosine kinase): enables, IEA; ISO
- Blm (BLM RecQ like helicase): enables, IEA; ISO
- Ercc5 (ERCC excision repair 5, endonuclease): enables, ISO
- Neil3 (nei-like DNA glycosylase 3): enables, IEA; ISO
- Recql4 (RecQ like helicase 4): enables, ISO
- Wrn (WRN RecQ like helicase): enables, ISO

Genes annotated directly: enables, ISS (4):
- LOC134485624 (high mobility group protein B1-like)
- Hmgb1l2 (high mobility group box 1 like 2)
- Hmgb1 (high mobility group box 1)
- LOC134483981 (high mobility group protein B1-like)

Identifier: GO:0000405
Parent terms: is a DNA secondary structure binding
